Set: SUDHL8 HAEMATOPOIETIC AND LYMPHOID TISSUE
Species: Homo sapiens
Database: Enrichr library Cancer Cell Line Encyclopedia
Set type: genes highly expressed in a cancer cell line relative to other lines
Resource: https://portals.broadinstitute.org/ccle/home

Genes (353):
ABLIM2, ACKR5, ACP4, ADAM32, ADARB2, ADIG, AKAP3, AMBP, ANGPT4, ANGPTL8, ANO2, APRG1, ARFRP1, ARID1B, ATF5, ATP1A3, ATP8A2, ATXN7L1, BACH2, BAHCC1, BANF2, BAZ2A, BCAS4, BCL2L11, BEST3,
BICRAL, C12orf42, C12orf76, C14orf180, C1QA, C20orf181, C22orf31, C2CD4B, C9orf43, CALHM6, CALML6, CCDC197, CCDC27, CCL27, CCND3, CCR7, CD19, CD1D, CD38, CD72, CD79A, CD79B, CD80, CDHR3, CECR3,
CELA3B, CELF1, CFAP100, CHRNA2, CHRNE, CLEC2D, CLEC4A, CLEC4M, CNTROB, CUL9, CYBB, DAPL1, DBIL5P, DEPP1, DIPK2B, DNAH6, DNAJB8-AS1, DNASE1L3, DSPP, DTX1, DUSP28, E2F2, EIF4A3, ELFN2, FAM169BP,
FAM228A, FAM47B, FCRL1, FCRLA, FHIT, FLJ30679, FLJ33065, FLT1, FNDC7, FRS3, FSHR, FUT5, GAB1, GALNT9, GARIN4, GAS7, GCSAM, GH1, GIMAP4, GIMAP8, GJD2, GMEB2, GNAZ, GNL1, GOT1L1,
GPER1, GPHA2, GPR18, GRIK1-AS1, GRM4, GTPBP1, GTSE1-DT, GTSF1L, GUSBP11, H1-6, H2AC16, H2AC4, H2BC13, H2BC14, H2BC17, H2BC3, H3C1, H3C11, H3C2, H3C3, H3C7, H4C1, H4C13, H4C2, H4C4,
H4C5, H4C6, HCK, HLA-DOA, HLA-DPB1, HMHB1, IGHV1-69, IGHV3-72, IGKC, IGLL1, IGLL3P, IGLV1-40, IGLV5-45, IKZF2, IL12RB1, IL21, IL25, INSRR, KCNA10, KCNC3, KCNMB2, KDM8, KLHL32, KMT2D, KRT74,
KY, LCN8, LILRB5, LINC00163, LINC00421, LINC00427, LINC00482, LINC02878, LINC02907, LOC100128751, LOC100129858, LOC100130275, LOC100130458, LOC100131316, LOC100131655, LOC100133461, LOC100133612, LOC100270804, LOC100289187, LOC100422737, LOC100505564, LOC100505606, LOC100505659, LOC100505683, LOC100505725,
LOC100505735, LOC100506231, LOC100506271, LOC100506414, LOC100506425, LOC100506526, LOC100506553, LOC100506679, LOC100506817, LOC100506974, LOC100507007, LOC100507043, LOC100507108, LOC100507322, LOC100507462, LOC100507479, LOC100507557, LOC100507570, LOC100507616, LOC100507630, LOC126536, LOC145694, LOC221122, LOC253962, LOC284648,
LOC284749, LOC284788, LOC285593, LOC285972, LOC338739, LOC340107, LOC400027, LOC400604, LOC401324, LOC440117, LOC653739, LOC728743, LRTM2, MAD1L1, MAN1A1, MAP2K7, MBD3L1, MCHR2, MDS2, MED20, MEF2D, MEGF11, MKRN7P, MORN1, MOV10L1,
MRPS10, MRPS18A, MTRFR, MYADML2, MYRF-AS1, N4BP2L1, N4BP3, NEIL1, NFATC2, NFYA, NIBAN3, NMUR1, NOTCH4, NRF1, NSMCE1, OARD1, OLAH, ONECUT3, OPRL1, OR10A4, OR4D1, PCDHA3, PCK1, PGBDF, PGLYRP1,
PIN1P1, PNMA8B, POLH, POLR3C, PPIL6, PRL, PRR35, PRRG3, PSPN, PVRIG, PYHIN1, RAG1, RAG2, RAPGEF1, RASSF4, RBM26-AS1, RBM38, RCSD1, RFX3, RGS1, RGS13, RGS19, RIMS3, RIPOR2, RLN3,
RNASE6, RTN4IP1, RUBCNL, S1PR4, SARNP, SCNN1D, SCT, SH2D6, SHISA7, SHLD1, SHMT2, SIGLEC11, SLC4A9, SLC6A18, SLC9A3, SLC9A9, SLFNL1, SMARCA5, SMARCC2, SMCO1, SNORD8, SNX20, SOX14, SPATA31F2P, SPATC1,
SPPL2C, SRCIN1, SSR4P1, STIM2, SUSD3, SYNE3, TAC4, TAF8, TAPT1, TBC1D10C, TBCC, TCF3, TCL1A, TCL1B, TCL6, TEX12, TFDP2, TFEB, TIFA, TLE6, TMC1, TNXB, TPPP2, TRAF3IP2-AS1, TRBV24-1,
TRIML1, TSSK1B, TSSK4, TTC23L, TTC7A, TTL, TTLL9, TXLNB, TXNDC12, UBR2, UCN3, UMODL1, USP49, VDR, VESTAR, VNN2, VPREB1, VPREB3, WNT16, WNT9B, XAGE3, XK, XKR6, YAF2, ZACN,
ZAN, ZEB2, ZNF22-AS1
